Organism: Candida albicans SC5314
Source: Gene Ontology annotations
Aspect: biological process
Evidence codes: IMP mutant phenotype

Genes annotated directly (1):
- SSY1 (Ssy1p): acts upstream of or within, IMP PMID:14871944

GO term: adaptation to pheromone regulating conjugation with mutual genetic exchange
In organisms that undergo conjugation without cellular fusion, the process resulting in desensitization following exposure to pheromone stimulus that act to down-regulate further stimulation or block initial conjugation responses.
Identifier: GO:0000760
Synonyms: desensitization to pheromone during conjugation without cellular fusion
Parent terms: is a response to pheromone regulating conjugation with mutual genetic exchange; is a negative adaptation of signaling pathway; is a regulation of reproductive process
